microRNA set: GAACUCU
Species: Homo sapiens
Database: miEAA, miRBase Seed family mature

microRNAs (1):
- hsa-miR-4680-5p
